GO term: chromatin binding
Species: Bos taurus
Database: Gene Ontology annotations
Description: Binding to chromatin, the network of fibers of DNA, protein, and sometimes RNA, that make up the chromosomes of the eukaryotic nucleus during interphase.
Identifier: GO:0003682
Parent terms: is a binding
Child terms with annotated genes: chromatin DNA binding (80); nucleosome binding (48); promoter-specific chromatin binding (46)
Aspect: molecular function
Evidence codes: IBA biological aspect of ancestor; IEA electronic annotation; ISS sequence or structural similarity

Genes annotated directly (11):
- KDM8 (lysine demethylase 8): enables, IEA; ISS; IBA
- URI1 (URI1 prefoldin like chaperone): enables, IBA; IEA; ISS
- CENPS (centromere protein S): enables, IEA; ISS; IBA
- SMC4 (structural maintenance of chromosomes 4): contributes to, IEA
- SMC2 (structural maintenance of chromosomes 2): contributes to, IEA | enables, IBA
- CGAS (cyclic GMP-AMP synthase): enables, ISS; IBA
- PRIMPOL (primase and DNA directed polymerase): enables, ISS; IBA
- MCMBP (minichromosome maintenance complex binding protein): enables, IEA; ISS (happens during mitotic S phase); IBA
- SMARCA4 (SWI/SNF related, matrix associated, actin dependent regulator of chromatin, subfamily a, member 4): enables, IEA; ISS; IBA
- BCL6 (BCL6 transcription repressor): enables, ISS PMID:12817026
- MRNIP (MRN complex interacting protein): enables, IBA; IEA; ISS

Genes annotated directly: enables, IEA (194):
RAD51, JDP2, ASH1L, EP300, SKOR2, SIRT2, MORC2, SREBF1, TOP1, PBRM1, EGFR, TGIF1, ERCC6, TRIM24, ATF2, WAC, HOXC13, PRDM8, DNMT1, POU4F1, HNF1A, POLR2B, NFIA, NOTCH1, SMAD3,
MSH2, CEBPB, POLE, FANCM, POLG, ATRX, HMGN5, NELFA, MEIS1, TASOR, ASCL1, MTA3, POLR1A, AJUBA, PHF13, ATF5, HINFP, NCOA1, NCOA2, FABP1, BAHCC1, MNT, SMARCC2, MBD2, NOC2L,
SIN3B, BEND6, POLQ, HNRNPU, HESX1, GATA6, SIN3A, HELLS, POU1F1, CBX2, SMARCC1, KMT2A, NKAPL, ELK4, PKNOX1, SIRT6, RARG, KAT5, ONECUT1, SKIL, JUN, SLC30A9, IFT74, SMAD2, RBPJL,
F1MNS7, HDAC7, ZNF445, SOX9, MITF, ORC1, MAPK15, MCM3AP, FUS, MLLT10, EXO1, AR, BMI1, ZC3H4, MACROH2A1, PARP2, CCNT1, NEUROG1, EED, ASF1A, GATA1, NANOG, PDX1, SUZ12, TPR,
CSNK2B, NSD2, ARID3A, RAG2, GPER1, CRAMP1, POLR3D, CBX4, LDB1, HDAC3, TRIM66, GLI3, TTF1, RCC1, SARNP, RERE, TAL1, NR5A1, FOSL2, GRHL2, KMT5C, STAG1, HNF4A, ZNHIT1, HDAC1,
SVEP1, CEBPA, EPOP, FOS, MLH1, NFAT5, PRMT6, SMARCA1, TOX3, SFPQ, A0ABI0P519, MTA1, SOX14, CREBBP, E2F4, TOP2A, CKS2, NEUROD1, CCNT2, MTA2, CIC, YY1, RELA, NCOA5, MEIS3,
ESR1, POU4F2, KAT2A, TOP2B, GLYR1, GATA4, GLI2, CAMTA2, KAT2B, SSRP1, PTF1A, ACTL6A, MSGN1, HOXD10, MCM8, ARID3C, DMRT1, CENPB, ARX, TP63, GATA2, ATXN1, KLF14, YAP1, ZEB1,
SRF, DLX2, SOX10, HCFC1, CDT1, SIX1, RING1, BCAS3, ANKRD17, EGR2, PWWP2A, TNRC18, HOXD13, LHX2, RNF2, RCOR1, MED12, BAHD1, TSHZ3

Genes annotated directly: enables, IBA (60):
- A0A3Q1LMY1
- A0A3Q1LQC2
- A0A3Q1LT45
- A0A3Q1LTV2
- ACTL6B (actin like 6B)
- ASXL2 (ASXL transcriptional regulator 2)
- ATAD2 (ATPase family AAA domain containing 2)
- ATAD2B (ATPase family AAA domain containing 2B)
- ATXN1L (ataxin 1 like)
- C7H19orf67 (chromosome 7 C19orf67 homolog)
- CBX1 (chromobox 1)
- CBX3 (chromobox 3)
- CDC45 (cell division cycle 45)
- CHD3 (chromodomain helicase DNA binding protein 3)
- CHD4 (chromodomain helicase DNA binding protein 4)
- CHD6 (chromodomain helicase DNA binding protein 6)
- CHD7 (chromodomain helicase DNA binding protein 7)
- E1BC56
- E1BCL3
- EZH1 (enhancer of zeste 1 polycomb repressive complex 2 subunit)
- FAAP24 (FA core complex associated protein 24)
- G3MX35
- G3MYD1
- G3X7M5
- HMGN1 (high mobility group nucleosome binding domain 1)
- HMGN2 (high mobility group nucleosomal binding domain 2)
- HMGN3 (high mobility group nucleosomal binding domain 3)
- HMGN4 (high mobility group nucleosomal binding domain 4)
- KAT6A (lysine acetyltransferase 6A)
- KAT6B (lysine acetyltransferase 6B)
- L3MBTL1 (L3MBTL histone methyl-lysine binding protein 1)
- L3MBTL2 (L3MBTL histone methyl-lysine binding protein 2)
- LOC112441545 (nucleosome assembly protein 1-like 1)
- LOC132346797 (non-histone chromosomal protein HMG-17-like)
- MEN1 (menin 1)
- NAP1L1 (nucleosome assembly protein 1 like 1)
- NAP1L4 (nucleosome assembly protein 1 like 4)
- NCAPH2 (non-SMC condensin II complex subunit H2)
- NOC3L (NOC3 like DNA replication regulator)
- NPM1 (nucleophosmin 1)
- NPM3 (nucleophosmin/nucleoplasmin 3)
- PHC2 (polyhomeotic homolog 2)
- PHF1 (PHD finger protein 1)
- PHF10 (PHD finger protein 10)
- PHF19 (PHD finger protein 19)
- PHF21A (PHD finger protein 21A)
- RAD21 (RAD21 cohesin complex component)
- REC8 (REC8 meiotic recombination protein)
- SAMD7 (sterile alpha motif domain containing 7)
- SCML1 (Scm polycomb group protein like 1)
- SCML2 (Scm polycomb group protein like 2)
- SCML4 (Scm polycomb group protein like 4)
- SMARCAD1 (SWI/SNF-related, matrix-associated actin-dependent regulator of chromatin, subfamily a, containing DEAD/H box 1)
- TADA2A (transcriptional adaptor 2A)
- TADA2B (transcriptional adaptor 2B)
- TAF2 (TATA-box binding protein associated factor 2)
- TSPY (testis specific protein, Y-linked 1)
- TSPYL1 (TSPY like 1)
- TSPYL2 (TSPY like 2)
- WDHD1 (WD repeat and HMG-box DNA binding protein 1)

Genes annotated directly: enables, IEA; ISS (9):
SHMT2, KMT5B, TDRD3, POLD1, NUDT21, UXT, CDK9, DNAJC2, PCLAF

Genes annotated directly: enables, IBA; IEA (14):
- PAF1 (PAF1 homolog, Paf1/RNA polymerase II complex component)
- NIPBL (NIPBL cohesin loading factor)
- LRWD1 (leucine rich repeats and WD repeat domain containing 1)
- TRIM28 (tripartite motif containing 28)
- PHC1 (polyhomeotic homolog 1)
- L3MBTL3 (L3MBTL histone methyl-lysine binding protein 3)
- MLLT3 (MLLT3 super elongation complex subunit)
- KDM1A (lysine demethylase 1A)
- STPG4 (sperm-tail PG-rich repeat containing 4)
- AIRE (autoimmune regulator)
- TICRR (TOPBP1 interacting checkpoint and replication regulator)
- NPM2 (nucleophosmin/nucleoplasmin 2)
- CHD8 (chromodomain helicase DNA binding protein 8)
- MBD6 (methyl-CpG binding domain protein 6)

Genes annotated directly: enables, ISS (19):
- IKZF5 (IKAROS family zinc finger 5)
- HPF1 (histone PARylation factor 1)
- TFAM (transcription factor A, mitochondrial)
- CREB3 (cAMP responsive element binding protein 3)
- CITED1 (Cbp/p300 interacting transactivator with Glu/Asp rich carboxy-terminal domain 1)
- SIRT7 (sirtuin 7)
- MYOD1 (myogenic differentiation 1)
- DHX30 (DExH-box helicase 30)
- STAT5B (signal transducer and activator of transcription 5B)
- PSIP1 (PC4 and SFRS1 interacting protein 1)
- UBE2T (ubiquitin conjugating enzyme E2 T)
- RBMXL2 (RBMX like 2)
- ZNF274 (zinc finger protein 274)
- SSBP1 (single stranded DNA binding protein 1)
- PKN1 (protein kinase N1)
- GRWD1 (glutamate rich WD repeat containing 1)
- PPARG (peroxisome proliferator activated receptor gamma)
- DDX1 (DEAD-box helicase 1)
- SMC1A (structural maintenance of chromosomes 1A)

Genes annotated directly: enables, ISS; IEA (9):
- BAP1 (BRCA1 associated deubiquitinase 1)
- CITED2 (Cbp/p300 interacting transactivator with Glu/Asp rich carboxy-terminal domain 2)
- MED1 (mediator complex subunit 1)
- MEF2A (myocyte enhancer factor 2A)
- PCNA (proliferating cell nuclear antigen)
- PRKCB (protein kinase C beta)
- RNF168 (ring finger protein 168)
- RNF8 (ring finger protein 8)
- ZC3H12A (zinc finger CCCH-type containing 12A)

Genes annotated directly: enables, IEA; IBA (4):
- DPPA2 (developmental pluripotency associated 2)
- DPPA4 (developmental pluripotency associated 4)
- KLHDC3 (kelch domain containing 3)
- NKAP (NFKB activating protein)

Further genes annotated to more specific terms (90):
- PARP1 (poly(ADP-ribose) polymerase 1)
- SMARCA5 (SWI/SNF related, matrix associated, actin dependent regulator of chromatin, subfamily a, member 5)
- RXRA (retinoid X receptor alpha)
- NEUROG3 (neurogenin 3)
- DNTTIP1 (deoxynucleotidyltransferase terminal interacting protein 1)
- H1-0 (H1.0 linker histone)
- SBNO1 (strawberry notch homolog 1)
- XBP1 (X-box binding protein 1)
- FOXC2 (forkhead box C2)
- KAT8 (lysine acetyltransferase 8)
- SUPT16H (SPT16 homolog, facilitates chromatin remodeling subunit)
- ERCC1 (ERCC excision repair 1, endonuclease non-catalytic subunit)
- HMGA2 (high mobility group AT-hook 2)
- GTF2F1 (general transcription factor IIF subunit 1)
- ERCC3 (ERCC excision repair 3, TFIIH core complex helicase subunit)
- VAX2 (ventral anterior homeobox 2)
- CHD1L (chromodomain helicase DNA binding protein 1 like)
- RUVBL2 (RuvB like AAA ATPase 2)
- ZNF609 (zinc finger protein 609)
- AHDC1 (AT-hook DNA binding motif containing 1)
- SETDB1 (SET domain bifurcated histone lysine methyltransferase 1)
- H1-1 (H1.1 linker histone, cluster member)
- MSL3 (MSL complex subunit 3)
- TP53 (tumor protein p53)
- RXRB (retinoid X receptor beta)
- GTF2B (general transcription factor IIB)
- KDM6B (lysine demethylase 6B)
- EGR1 (early growth response 1)
- DHX9 (DExH-box helicase 9)
- SIRT1 (sirtuin 1)
- H2AZ1 (H2A.Z variant histone 1)
- ERCC4 (ERCC excision repair 4, endonuclease catalytic subunit)
- RNF169 (ring finger protein 169)
- TOX4 (TOX high mobility group box family member 4)
- H1-8 (H1.8 linker histone)
- ARID1B (AT-rich interaction domain 1B)
- H1-4 (H1.4 linker histone, cluster member)
- NRL (neural retina leucine zipper)
- H1-2 (H1.2 linker histone, cluster member)
- KLF4 (KLF transcription factor 4)
- ZNF750 (zinc finger protein 750)
- HNF1B (HNF1 homeobox B)
- CLOCK (clock circadian regulator)
- MLLT6 (MLLT6, PHD finger containing)
- SAP30L (SAP30 like)
- LOC524768 (lysine-specific demethylase 4D)
- FOXC1 (forkhead box C1)
- PRDM14 (PR/SET domain 14)
- PWWP3A (PWWP domain containing 3A, DNA repair factor)
- PER1 (period circadian regulator 1)
- FOSL1 (FOS like 1, AP-1 transcription factor subunit)
- FOXO3 (forkhead box O3)
- SBNO2 (strawberry notch homolog 2)
- H1-9 (H1.9 linker histone)
- STAT3 (signal transducer and activator of transcription 3)
- GRHL1 (grainyhead like transcription factor 1)
- PCGF2 (polycomb group ring finger 2)
- OGT (O-linked N-acetylglucosamine (GlcNAc) transferase)
- KDM3A (lysine demethylase 3A)
- MSL2 (MSL complex subunit 2)
- MYOG (myogenin)
- DDX17 (DEAD-box helicase 17)
- PWP1 (PWP1 homolog, endonuclein)
- NR1H3 (nuclear receptor subfamily 1 group H member 3)
- PPARGC1A (PPARG coactivator 1 alpha)
- LHX3 (LIM homeobox 3)
- LEMD2 (LEM domain nuclear envelope protein 2)
- VAX1 (ventral anterior homeobox 1)
- H1-10 (H1.10 linker histone)
- NR3C1 (nuclear receptor subfamily 3 group C member 1)
- PCGF1 (polycomb group ring finger 1)
- ARID1A (AT-rich interaction domain 1A)
- KDM3B (lysine demethylase 3B)
- VRK1 (VRK serine/threonine kinase 1)
- APEX1 (apurinic/apyrimidinic endodeoxyribonuclease 1)
- CABIN1 (calcineurin binding protein 1)
- RBL1 (RB transcriptional corepressor like 1)
- MACROH2A2 (macroH2A.2 histone)
- KDM6A (lysine demethylase 6A)
- WBP2NL (WBP2 N-terminal like)
- TBR1 (T-box brain transcription factor 1)
- LOC786256 (high mobility group nucleosome-binding domain-containing protein 4)
- H1-7 (H1.7 linker histone)
- WBP2 (WW domain binding protein 2)
- H1-3 (H1.3 linker histone, cluster member)
- POLE3 (DNA polymerase epsilon 3, accessory subunit)
- HSF1 (heat shock transcription factor 1)
- INSM1 (INSM transcriptional repressor 1)
- HP1BP3 (heterochromatin protein 1 binding protein 3)
- NUP98 (nucleoporin 98 and 96 precursor)
